Organism: Bos taurus
Source: Gene Ontology annotations
Aspect: biological process
Evidence codes: IBA biological aspect of ancestor; IEA electronic annotation; ISS sequence or structural similarity

Genes annotated directly (3):
- GPER1 (G protein-coupled estrogen receptor 1): involved in, IEA
- SRC (SRC proto-oncogene, non-receptor tyrosine kinase): involved in, IEA
- XBP1 (X-box binding protein 1): involved in, ISS

Genes annotated directly: involved in, IBA (4):
CYP11A1, CYP11B1, F1MU47, LOC787628

Further genes annotated to more specific terms (111):
SLC2A4 STAT5B NR4A2 SOCS7 PRKAR1A IGF1R STAT6 SYAP1 CPEB2 SLC25A33 ACE PRKACA INSRR TRIB3 GLP2R CA2 GH1 GLP1R AGTR1 POU4F2 GRB2 GNAS STAT3 C2CD5 INHBB
JAK3 HRAS CAMK2A ACTN2 HDAC9 PIK3CA MTCL2 GCG EDN1 TYK2 PIK3R1 TBC1D4 GPLD1 SLC39A14 PDPK1 FOXO1 MAPK3 ADIPOQ RAB8A JAK1 INSIG2 PPARG PCK2 GOT1 RELA
OTOP1 GSK3A AGTR2 LHCGR RAB31 SHC1 BCAR3 AHCYL1 IRS4 INSR EDNRA PIK3R2 TSHR INSIG1 AGTRAP RB1 CRHR1 RAF1 SLC30A10 MGARP USF1 GCGR ZDHHC7 AKT2 SLC27A1
A1BG EPRS1 INS CSF2RA IGF1 AGT NR4A1 GHR IRS1 PRKCD FOXC2 MAPKAP1 RAB13 IRS2 MTOR NR4A3 GPR173 BGLAP PIK3R3 KAT2B PDK2 GRB14 RPS6KB1 GSK3B CAV2
NDEL1 MAS1 INPP5K PCK1 JAK2 GNRHR LPIN3 AKT1 FER STAT5A PRKCI

GO term: cellular response to peptide hormone stimulus
Any process that results in a change in state or activity of a cell (in terms of movement, secretion, enzyme production, gene expression, etc.) as a result of a peptide hormone stimulus. A peptide hormone is any of a class of peptides that are secreted into the blood stream and have endocrine functions in living animals.
Identifier: GO:0071375
Synonyms: cellular response to polypeptide hormone stimulus
Parent terms: is a cellular response to hormone stimulus; is a response to peptide hormone; is a cellular response to nitrogen compound; is a cellular response to oxygen-containing compound
Child terms with annotated genes: cellular response to insulin stimulus (68); cellular response to luteinizing hormone stimulus (3); cellular response to corticotropin-releasing hormone stimulus (4); cellular response to glucagon stimulus (7); cellular response to growth hormone stimulus (13); cellular response to gonadotropin-releasing hormone (3); cellular response to angiotensin (14); cellular response to thyrotropin-releasing hormone (1); cellular response to insulin-like growth factor stimulus (2)
